protein serine/threonine phosphatase activity (GO:0004722)
Caenorhabditis elegans, WormEnrichr library GO Molecular Function GeneRIF

Set type: genes linked to the term through PubMed papers that mention both

Genes (9):
akt-1, fem-1, fem-2, fem-3, pph-4.1, pptr-1, unc-14, unc-51, vab-8
